# combined oxidative phosphorylation deficiency 42

Organism: Rattus norvegicus
Source: Alliance of Genome Resources disease annotations
Evidence codes: IEA electronic annotation

A combined oxidative phosphorylation deficiency that has material basis in homozygous or compound heterozygous mutation in the GATC gene on chromosome 12q24.31.

Associated genes (1):
- Gatc (glutamyl-tRNA amidotransferase subunit C): implicated via orthology, IEA based on GATC (Hsa)

Identifier: DOID:0112118
Synonyms: COXPD42
Parent terms: is a autosomal recessive disease; is a combined oxidative phosphorylation deficiency
